GO term: RNA 2'-O-methyltransferase activity
Species: Sus scrofa
Database: Gene Ontology annotations
Description: Catalysis of the reaction: S-adenosyl-L-methionine + RNA = S-adenosyl-L-homocysteine + RNA containing 2'-O-methylribonucleotide.
Identifier: GO:0062105
Parent terms: is a O-methyltransferase activity; is a RNA methyltransferase activity
Child terms with annotated genes: rRNA (uridine-2'-O-ribose)-methyltransferase activity (2); rRNA (guanosine-2'-O-ribose)-methyltransferase activity (1); small RNA 2'-O-ribose methyltransferase activity (2)
Aspect: molecular function
Evidence codes: IEA electronic annotation

Genes annotated directly (2):
- FBLL1 (fibrillarin like rRNA 2'-O-methyltransferase 1): enables, IEA
- FTSJ3 (FtsJ RNA 2'-O-methyltransferase 3): enables, IEA

Further genes annotated to more specific terms (4):
BCDIN3D, HENMT1, MRM2, MRM3
